# SPP382

Organism: Saccharomyces cerevisiae
Source: Enrichr library PPI Hub Proteins
Set type: proteins that physically interact with the named protein or belong to its complex
Resource: http://amp.pharm.mssm.edu/X2K

Genes (145):
- CTK3 (Ctk3p)
- DEF1 (DNA damage-responsive RNA polymerase-degradation factor DEF1)
- NUP145 (nucleocytoplasmic transporter NUP145)
- PFD1 (prefolding complex chaperone subunit)
- PXR1 (telomerase inhibitor)
- PRP6 (U4/U6-U5 snRNP complex subunit PRP6)
- SNX3 (Snx3p)
- SPP382 (mRNA splicing protein SPP382)
- PCI8 (Pci8p)
- CLF1 (Clf1p)
- ATG12 (Atg12p)
- SKO1 (Sko1p)
- AAR2 (U5 snRNP complex subunit AAR2)
- MEI5 (Mei5p)
- MBP1 (transcription factor MBP1)
- ARL1 (Arf family GTPase ARL1)
- ADA2 (chromatin-binding transcription regulator ADA2)
- HPA3 (D-amino-acid N-acetyltransferase)
- SMD3 (mRNA splicing protein SMD3)
- SUM1 (Sum1p)
- SNZ3 (pyridoxine biosynthesis protein SNZ3)
- EBS1 (Ebs1p)
- YJU2 (mRNA splicing protein YJU2)
- RGC1 (Rgc1p)
- MLP2 (Mlp2p)
- PRP19 (E3 ubiquitin-protein ligase PRP19)
- NUP49 (FG-nucleoporin NUP49)
- LGE1 (Lge1p)
- PRP45 (mRNA splicing protein PRP45)
- TMA23 (Tma23p)
- NOP1 (rRNA methyltransferase NOP1)
- ALG5 (dolichyl-phosphate beta-glucosyltransferase)
- SMX2 (mRNA splicing protein SMX2)
- BRE1 (E3 ubiquitin-protein ligase BRE1)
- SMB1 (mRNA splicing protein SMB1)
- SPB4 (ATP-dependent RNA helicase SPB4)
- CDC39 (CCR4-NOT core subunit CDC39)
- BIK1 (Bik1p)
- SSA2 (Hsp70 family chaperone SSA2)
- SNT309 (Snt309p)
- MGS1 (ssDNA-dependent ATPase MGS1)
- SSB2 (Hsp70 family ATPase SSB2)
- ECM10 (Hsp70 family ATPase ECM10)
- AIR1 (TRAMP complex RNA-binding subunit)
- CDC40 (Cdc40p)
- HSP78 (chaperone ATPase HSP78)
- REB1 (DNA-binding protein REB1)
- RPN10 (proteasome regulatory particle base subunit RPN10)
- KEL2 (Kel2p)
- LCP5 (small subunit rRNA maturation protein LCP5)
- NST1 (Nst1p)
- SQS1 (Sqs1p)
- SBH2 (Arf family guanine nucleotide exchange factor SBH2)
- NOP56 (snoRNP complex protein NOP56)
- GIM3 (tubulin-binding prefolding complex subunit GIM3)
- SPT5 (transcription elongation factor SPT5)
- BIT2 (Bit2p)
- TRX1 (thioredoxin TRX1)
- SSK22 (mitogen-activated protein kinase kinase kinase SSK22)
- ADY3 (Ady3p)
- DBF2 (serine/threonine-protein kinase DBF2)
- CHS6 (Chs6p)
- IOC3 (Ioc3p)
- CSM1 (Csm1p)
- DAM1 (Dam1p)
- SSE1 (adenyl-nucleotide exchange factor SSE1)
- SNU114 (U5 snRNP GTPase SNU114)
- RRN11 (Rrn11p)
- MEC3 (Mec3p)
- BTN2 (Btn2p)
- ULS1 (translocase ULS1)
- BFR2 (rRNA-processing protein BFR2)
- PCF11 (Pcf11p)
- BZZ1 (Bzz1p)
- SLX5 (SUMO-targeted ubiquitin ligase complex subunit SLX5)
- HGH1 (Hgh1p)
- BRR2 (ATP-dependent RNA helicase BRR2)
- SYF2 (Syf2p)
- IKI3 (Elongator subunit IKI3)
- MTW1 (MIND complex subunit MTW1)
- LIF1 (Lif1p)
- NTC20 (Ntc20p)
- UBP12 (putative ubiquitin-specific protease UBP12)
- GIN4 (protein kinase GIN4)
- SSB1 (Hsp70 family ATPase SSB1)
- SPC25 (kinetochore-associated Ndc80 complex subunit SPC25)
- THI13 (4-amino-5-hydroxymethyl-2-methylpyrimidine phosphate synthase)
- HMT1 (protein-arginine omega-N methyltransferase HMT1)
- YTA7 (chromatin segregase YTA7)
- RDS2 (gluconeogenesis transcription factor RDS2)
- PIH1 (Pih1p)
- ASK10 (Ask10p)
- REV1 (deoxycytidyl transferase)
- SNX4 (Snx4p)
- SYF1 (mRNA splicing protein SYF1)
- NTR2 (Ntr2p)
- PRP46 (mRNA splicing protein PRP46)
- STB5 (Stb5p)
- SSA1 (Hsp70 family ATPase SSA1)
- RRP42 (exosome non-catalytic core subunit RRP42)
- RSC30 (Rsc30p)
- CWC23 (U2-type spliceosomal complex subunit CWC23)
- PRP40 (snoRNA-splicing protein PRP40)
- CEF1 (Cef1p)
- CTK1 (cyclin-dependent serine/threonine protein kinase CTK1)
- HSP82 (Hsp90 family chaperone HSP82)
- EPL1 (Epl1p)
- BOI2 (Boi2p)
- CWC2 (active spliceosome conformation promoter CWC2)
- PRP43 (DEAH-box ATP-dependent RNA helicase PRP43)
- MCM10 (Mcm10p)
- RRN9 (Rrn9p)
- SWC4 (Swc4p)
- EXO84 (exocyst subunit EXO84)
- HSP32 (glutathione-independent methylglyoxalase family protein)
- DSN1 (MIND complex subunit DSN1)
- SPO21 (Spo21p)
- ERV1 (flavin-linked sulfhydryl oxidase)
- NIP100 (Nip100p)
- TPS2 (trehalose-phosphatase TPS2)
- NET1 (Net1p)
- DAL80 (Dal80p)
- AHC1 (Ahc1p)
- SWC7 (Swc7p)
- PET123 (mitochondrial 37S ribosomal protein mS26 PET123)
- SSE2 (adenyl-nucleotide exchange factor SSE2)
- ATG17 (protein kinase regulatory subunit ATG17)
- PIB2 (Pib2p)
- RPS4A (40S ribosomal protein eS4 RPS4A)
- PRP8 (U4/U6-U5 snRNP complex subunit PRP8)
- SNO4 (glutathione-independent methylglyoxalase family protein)
- MRP4 (mitochondrial 37S ribosomal protein uS2m MRP4)
- GZF3 (Gzf3p)
- RRP4 (exosome non-catalytic core subunit RRP4)
- ATG20 (Atg20p)
- SME1 (mRNA splicing protein SME1)
- SMX3 (mRNA splicing protein SMX3)
- PAT1 (deadenylation-dependent mRNA-decapping factor PAT1)
- OKP1 (Okp1p)
- TOM20 (TOM complex receptor protein TOM20)
- RPC40 (DNA-directed RNA polymerase core subunit RPC40)
- PRP3 (U4/U6-U5 snRNP complex subunit PRP3)
- ECM2 (Pre-mRNA-splicing factor ECM2)
- ISY1 (Isy1p)
- IES3 (Ies3p)
